Pectobacterium carotovorum: curated Gene Ontology annotations
Source: UniProt-GOA
Evidence codes: EXP inferred from experiment; ISS sequence or structural similarity

extracellular region (cellular component, GO:0005576)
- dspE (Type III effector DspE): located in, ISS

host cell (cellular component, GO:0043657)
- dspE: located in, ISS

plasma membrane (cellular component, GO:0005886)
- mscL (Large-conductance mechanosensitive channel): located in, EXP PMID:9632260
